Organism: Homo sapiens
Source: Orphanet rare diseases and associated genes

Associated genes (1):
- HSPG2 (heparan sulfate proteoglycan 2): disease-causing germline mutation(s) (loss of function), PMID:19367640

Disease: Schwartz-Jampel syndrome
A rare, genetic neuromuscular disease characterized by permanent myotonia, mask-like facies (with blepharospasm, narrow palpebral fissures, small mouth with pursed lips and puckered chin) , and chondrodysplasia (variably manifesting with short stature, pectus carinatum, kyphoscoliosis, bowing of long bones, epiphyseal, metaphyseal, and hip dysplasia).
Identifier: ORPHA:800
Parent terms: is a Spondyloepiphyseal dysplasia and spondyloepimetaphyseal dysplasia; is a Progressive muscular dystrophy; is a Congenital myotonia; is a Qualitative or quantitative defects of perlecan; is a Syndromic genetic cataract; is a Proteoglycan-related bone disorder; is a Syndromic cataract
